Adenoid Cystic Carcinoma
Homo sapiens, DisGeNET, all sources

UMLS: C0010606
Class: Neoplastic Process

Score 0.3 or more (100):
- TP53 (tumor protein p53)
- NOTCH1 (notch receptor 1)
- PIK3CA (phosphatidylinositol-4,5-bisphosphate 3-kinase catalytic subunit alpha)
- CREBBP (CREB binding lysine acetyltransferase)
- HRAS (HRas proto-oncogene, GTPase)
- MYB (MYB proto-oncogene, transcription factor)
- MYBL1 (MYB proto-oncogene like 1)
- NFIB (nuclear factor I B)
- BCOR (BCL6 corepressor)
- FBXW7 (F-box and WD repeat domain containing 7)
- CDH1 (cadherin 1)
- CCND1 (cyclin D1)
- PTEN (phosphatase and tensin homolog)
- AQP1 (aquaporin 1 (Colton blood group))
- ATM (ATM serine/threonine kinase)
- BRCA1 (BRCA1 DNA repair associated)
- DAPK1 (death associated protein kinase 1)
- IGFBP2 (insulin like growth factor binding protein 2)
- SOX4 (SRY-box transcription factor 4)
- JAG1 (jagged canonical Notch ligand 1)
- ATRX (ATRX chromatin remodeler)
- VCAN (versican)
- MARK2 (microtubule affinity regulating kinase 2)
- EN1 (engrailed homeobox 1)
- EP300 (EP300 lysine acetyltransferase)
- FANCA (FA complementation group A)
- FAT1 (FAT atypical cadherin 1)
- FGFR4 (fibroblast growth factor receptor 4)
- FOXO3 (forkhead box O3)
- GAS2 (growth arrest specific 2)
- GAS6 (growth arrest specific 6)
- GUCY1A1 (guanylate cyclase 1 soluble subunit alpha 1)
- H1-4 (H1.4 linker histone, cluster member)
- INSRR (insulin receptor related receptor)
- ITGB4 (integrin subunit beta 4)
- KRT5 (keratin 5)
- KRT15 (keratin 15)
- MARCKS (myristoylated alanine rich protein kinase C substrate)
- MYCN (MYCN proto-oncogene, bHLH transcription factor)
- PDZK1 (PDZ domain containing 1)
- SERPINF1 (serpin family F member 1)
- PRKDC (protein kinase, DNA-activated, catalytic subunit)
- MAP2K2 (mitogen-activated protein kinase kinase 2)
- PYGB (glycogen phosphorylase B)
- ST3GAL4 (ST3 beta-galactoside alpha-2,3-sialyltransferase 4)
- SMARCA2 (SWI/SNF related BAF chromatin remodeling complex subunit ATPase 2)
- SMARCE1 (SWI/SNF related BAF chromatin remodeling complex subunit E1)
- SON (SON DNA and RNA binding protein)
- SOX11 (SRY-box transcription factor 11)
- TOP2A (DNA topoisomerase II alpha)
- KDM6A (lysine demethylase 6A)
- KAT6A (lysine acetyltransferase 6A)
- SMC1A (structural maintenance of chromosomes 1A)
- ARID1A (AT-rich interaction domain 1A)
- H2AC16 (H2A clustered histone 16)
- FGF16 (fibroblast growth factor 16)
- MAGI1 (membrane associated guanylate kinase, WW and PDZ domain containing 1)
- HOMER3 (homer scaffold protein 3)
- ESPL1 (extra spindle pole bodies like 1, separase)
- MAGI2 (membrane associated guanylate kinase, WW and PDZ domain containing 2)
- TLK1 (tousled like kinase 1)
- SRCAP (Snf2 related CREBBP activator protein)
- MORF4L1 (mortality factor 4 like 1)
- KDM6B (lysine demethylase 6B)
- MLC1 (modulator of VRAC current 1)
- DTX4 (deltex E3 ubiquitin ligase 4)
- MGA (MAX dimerization protein MGA)
- RBFOX2 (RNA binding fox-1 homolog 2)
- ZIM2 (zinc finger imprinted 2)
- BRD1 (bromodomain containing 1)
- MYCBP (MYC binding protein)
- CNTN6 (contactin 6)
- PCSK1N (proprotein convertase subtilisin/kexin type 1 inhibitor)
- SETD2 (SET domain containing 2, histone lysine methyltransferase)
- UHRF1 (ubiquitin like with PHD and ring finger domains 1)
- IRX4 (iroquois homeobox 4)
- ISYNA1 (inositol-3-phosphate synthase 1)
- DTL (denticleless E3 ubiquitin protein ligase adapter)
- GINS2 (GINS complex subunit 2)
- ARID4B (AT-rich interaction domain 4B)
- BCL11A (BCL11 transcription factor A)
- STAG3L1 (STAG3 cohesin complex component like 1 (pseudogene))
- MIER2 (MIER family member 2)
- IL17RD (interleukin 17 receptor D)
- MAML3 (mastermind like transcriptional coactivator 3)
- CMTR2 (cap methyltransferase 2)
- ERBIN (erbb2 interacting protein)
- SLC24A3 (solute carrier family 24 member 3)
- KMT2C (lysine methyltransferase 2C)
- BCORL1 (BCL6 corepressor like 1)
- NSD1 (nuclear receptor binding SET domain protein 1)
- EFHD1 (EF-hand domain family member D1)
- WNT5B (Wnt family member 5B)
- NETO2 (neuropilin and tolloid like 2)
- ARID5B (AT-rich interaction domain 5B)
- FOXP2 (forkhead box P2)
- JMJD1C (jumonji domain containing 1C)
- ASPM (assembly factor for spindle microtubules)
- KANSL1 (KAT8 regulatory NSL complex subunit 1)
- XAGE1A (X antigen family member 1A)

Score 0.1 to 0.3 (6):
KRAS CYLD IDH1 KIT SF3B1 ARID2

Score below 0.1, mostly text-mined (219):
EGFR, CDKN2A, CTNNB1, SOX10, ERBB2, CXCR4, HIF1A, VEGFA, BCL2, RUNX3, FN1, NOS1, NOS2, SOX2, SMUG1, ACCS, H3P10, ACACA, ACACB, BCL2A1, CD44, CTSD, ID1, ILK, KRT14,
MDM2, MIF, MMP2, MMP9, NOTCH4, PCNA, MAPK1, SLC2A1, SNAI1, TBX1, TP63, BECN1, BMS1, CD274, ANO1, BTBD7, MIR21, MYB-AS1, ASIC1, ADAM10, ADK, ALCAM, AQP3, AQP5, ATF1,
BNIP3, BSG, BUB1, CALM1, CALM2, CALM3, KRIT1, CDH4, CDH5, CDK2, CENPF, CCR5, CTAG1B, CTSB, DNMT1, EPHA2, ERBB3, EWSR1, FABP7, FGF2, FOLH1, MTOR, FZD2, GATA1, GJA1,
GPC3, SFN, HOXB7, HES1, HSPB1, HSPB2, HSPG2, IFI27, IGF1R, CCN1, IL2, IL9, KIF22, KRT7, RPSA, LGALS3, LMNA, LYZ, EPCAM, SMAD4, MCAM, MMP7, MMP15, MYC, NCAM1,
NFKB1, NGF, NNMT, NOTCH2, NTF3, NTRK1, NTRK3, PA2G4, PAX3, PECAM1, PIK3CB, PIM1, PIK3CD, PIK3CG, PIN1, PLAG1, PRRX1, PPP2R2B, PTPA, PRKD1, MAPK3, PROX1, PSMD7, PSMD9, PTCH1,
PTGS2, RAC1, RPE65, S100A1, S100B, SDC1, SGTA, SKP2, SMARCA1, SPN, SRY, STAT3, TFE3, TGFB1, ICAM5, TNF, TRAF6, TXN, TYMS, UVRAG, VEGFC, VIM, NSD2, RECK, GEMIN2,
PPM1D, TNFSF10, ADAM9, NRP2, PROM1, HSPB3, SCAF11, ARHGEF2, NHERF2, LHX2, DDX23, ATG5, ZEB2, MFN2, AKT3, RABEPK, LANCL1, HOXB13, ZNRD2, AGR2, DCTN6, SMR3B, MLLT11, EBNA1BP2, CKAP4,
PTP4A3, RASSF1, USP22, SULT4A1, BBC3, DKK2, OBP2A, TMED7, LEF1, CCL28, TMPRSS4, ACKR3, NDRG2, MTUS1, CAMKMT, PDCD1LG2, CD276, REG4, MINDY4, MAML2, CFAP251, SKA1, CTAG1A, ARMH1, MACC1,
TICAM2, SBSN, MIRLET7B, MIR125A, MIR140, MIR150, MIR181A2, MIR222, MIR320A, MIR93, MIR17HG, MIR338, MIR375, MIR455, MIR1234, TMED7-TICAM2, ADAMTS9-AS2, H3P23, H3P28
